# ADH N

Organism: Saccharomyces cerevisiae
Source: YeastEnrichr library Pfam Domains 2019
Set type: genes whose proteins contain a domain or belong to a family

Genes (15):
- ZTA1 (NADPH:quinone reductase)
- ADH6 (NADP-dependent alcohol dehydrogenase)
- AST1 (Ast1p)
- BDH2 (putative dehydrogenase BDH2)
- SOR1 (L-iditol 2-dehydrogenase SOR1)
- ADH5 (alcohol dehydrogenase ADH5)
- SFA1 (bifunctional alcohol dehydrogenase/S-(hydroxymethyl)glutathione dehydrogenase)
- ADH7 (NADP-dependent alcohol dehydrogenase)
- ADH3 (alcohol dehydrogenase ADH3)
- ADH1 (alcohol dehydrogenase ADH1)
- ADH2 (alcohol dehydrogenase ADH2)
- BDH1 ((R,R)-butanediol dehydrogenase)
- SOR2 (L-iditol 2-dehydrogenase SOR2)
- XYL2 (D-xylulose reductase XYL2)
- AST2 (Ast2p)
